GO term: acetylgalactosaminyltransferase activity
Species: Xenopus tropicalis
Database: Gene Ontology annotations
Description: Catalysis of the transfer of an N-acetylgalactosaminyl residue from UDP-N-acetyl-galactosamine to an oligosaccharide.
Identifier: GO:0008376
Synonyms: GalNAc transferase activity
Parent terms: is a UDP-glycosyltransferase activity; is a hexosyltransferase activity
Child terms with annotated genes: glycoprotein-fucosylgalactoside alpha-N-acetylgalactosaminyltransferase activity (11); polypeptide N-acetylgalactosaminyltransferase activity (22); N-acetyl-beta-glucosaminyl-derivative 4-beta-N-acetylgalactosaminyltransferase activity (2); alpha-1,4-N-acetylgalactosaminyltransferase activity (1); glucuronylgalactosylproteoglycan 4-beta-N-acetylgalactosaminyltransferase activity (2); glucuronosyl-N-acetylgalactosaminyl-proteoglycan 4-beta-N-acetylgalactosaminyltransferase activity (6)
Aspect: molecular function
Evidence codes: IBA biological aspect of ancestor; IEA electronic annotation; ISS sequence or structural similarity

Genes annotated directly (5):
- b4galnt1 (beta-1,4-N-acetyl-galactosaminyl transferase 1): enables, IBA
- b4galnt2 (beta-1,4-N-acetyl-galactosaminyl transferase 2): enables, IBA
- b4galnt4 (beta-1,4-N-acetyl-galactosaminyl transferase 4): enables, IEA; IBA
- b3galnt2 (beta-1,3-N-acetylgalactosaminyltransferase 2): enables, ISS
- b4galnt3 (beta-1,4-N-acetyl-galactosaminyl transferase 3): enables, IEA; IBA

Genes annotated directly: enables, IEA (6):
csgalnact1, chpf2, chsy1, chpf, chsy3, csgalnact2

Further genes annotated to more specific terms (34):
- abo (ABO, alpha 1-3-N-acetylgalactosaminyltransferase and alpha 1-3-galactosyltransferase)
- abo.2 (ABO, alpha 1-3-N-acetylgalactosaminyltransferase and alpha 1-3-galactosyltransferase gene 2)
- abo.4 (ABO, alpha 1-3-N-acetylgalactosaminyltransferase and alpha 1-3-galactosyltransferase gene 4)
- extl2 (exostosin-like glycosyltransferase 2)
- galnt1 (polypeptide N-acetylgalactosaminyltransferase 1)
- galnt10 (polypeptide N-acetylgalactosaminyltransferase 10)
- galnt11 (polypeptide N-acetylgalactosaminyltransferase 11)
- galnt12 (polypeptide N-acetylgalactosaminyltransferase 12)
- galnt13 (polypeptide N-acetylgalactosaminyltransferase 13)
- galnt14 (polypeptide N-acetylgalactosaminyltransferase 14)
- galnt15 (polypeptide N-acetylgalactosaminyltransferase 15)
- galnt16 (polypeptide N-acetylgalactosaminyltransferase 16)
- galnt17 (polypeptide N-acetylgalactosaminyltransferase 17)
- galnt18 (polypeptide N-acetylgalactosaminyltransferase 18)
- galnt2 (polypeptide N-acetylgalactosaminyltransferase 2)
- galnt3 (polypeptide N-acetylgalactosaminyltransferase 3)
- galnt4 (polypeptide N-acetylgalactosaminyltransferase 4)
- galnt5 (polypeptide N-acetylgalactosaminyltransferase 5)
- galnt6 (polypeptide N-acetylgalactosaminyltransferase 6)
- galnt6.2 (UDP-N-acetyl-alpha-D-galactosamine:polypeptide N-acetylgalactosaminyltransferase 6 (GalNAc-T6), gene 2)
- galnt6.3 (polypeptide N-acetylgalactosaminyltransferase 6, gene 3)
- galnt7 (polypeptide N-acetylgalactosaminyltransferase 7)
- galnt9 (polypeptide N-acetylgalactosaminyltransferase 9)
- galntl6 (polypeptide N-acetylgalactosaminyltransferase like 6)
- LOC100486078 (polypeptide N-acetylgalactosaminyltransferase 10)
- LOC100488200 (histo-blood group ABO system transferase 2)
- LOC100491571 (histo-blood group ABO system transferase)
- LOC100491742 (histo-blood group ABO system transferase)
- LOC100491908 (histo-blood group ABO system transferase)
- LOC100492744 (histo-blood group ABO system transferase)
- LOC100492907 (histo-blood group ABO system transferase)
- LOC101734865 (histo-blood group ABO system transferase)
- LOC116406760 (histo-blood group ABO system transferase-like)
- znf414 (zinc finger protein 414)
